Interleukin 23 receptor (IL23R)
Therapeutic Target Database, clinical trial target

Gene: IL23R
Synonyms: Interleukin-23 receptor; IL23 receptor; IL-23R; IL-23 receptor
Class: Cytokine receptor
Function: Binds IL23 and mediates T-cells, NK cells and possibly certain macrophage/myeloid cells stimulation probably through activation of the Jak-Stat signaling cascade. IL23 functions in innate and adaptive immunity and may participate in acute response to infection in peripheral tissues. IL23 may be responsible for autoimmune inflammatory diseases and be important for tumorigenesis. Associates with IL12RB1 to form the interleukin-23 receptor.

Drugs by highest clinical status
Phase 3: Anti-IL-23
Investigative: ADC-1012 (antagonist); FM-303; APG-2305 (inhibitor)
